Organism: Xenopus tropicalis
Source: Xenbase phenotype annotations

Genes whose perturbation gives this phenotype (1):
- hspb1 (heat shock protein family B (small) member 1): morpholino injection PMID:32420594

Phenotype: abnormal lens fiber cell mass
Abnormality of lens fiber cell mass.
Identifier: XPO:0101478
Synonyms: abnormality of lens fiber cell mass
